microRNA set: establishment or maintenance of transmembrane electrochemical gradient (GO:0010248)
Species: Rattus norvegicus
Database: miEAA, GO Annotations indirect mature

microRNAs (1):
rno-miR-29a-3p
